GO term: oxidoreductase activity, acting on a sulfur group of donors, NAD(P) as acceptor
Species: Arabidopsis thaliana
Database: Gene Ontology annotations
Description: Catalysis of an oxidation-reduction (redox) reaction in which a sulfur-containing group acts as a hydrogen or electron donor and reduces NAD or NADP.
Identifier: GO:0016668
Synonyms: oxidoreductase activity, acting on NADH or NADPH, disulfide as acceptor; oxidoreductase activity, acting on NADH or NADPH, disulphide as acceptor; oxidoreductase activity, acting on sulphur group of donors, NAD or NADP as acceptor
Parent terms: is a oxidoreductase activity, acting on a sulfur group of donors
Child terms with annotated genes: dihydrolipoyl dehydrogenase (NADH) activity (4); glutathione-disulfide reductase (NADPH) activity (3); protein-disulfide reductase [NAD(P)H] activity (13)
Aspect: molecular function
Evidence codes: IEA electronic annotation

Genes annotated directly: enables, IEA (6):
AT4G16155, GR, GR1, LPD1, mtLPD1, mtLPD2

Further genes annotated to more specific terms (12):
- SELT (SELT-like protein precursor)
- NTRC (NADPH-dependent thioredoxin reductase C)
- GrxC5 (Glutaredoxin family protein)
- TRX z (Thioredoxin z)
- AT5G15802 (chaperone)
- AT4G31240 (protein kinase C-like zinc finger protein)
- YUC6 (Flavin-binding monooxygenase family protein)
- AT5G42850 (Thioredoxin superfamily protein)
- EDA3 (DnaJ/Hsp40 cysteine-rich domain superfamily protein)
- NTRA (NADPH-dependent thioredoxin reductase A)
- NTRB (NADPH-dependent thioredoxin reductase B)
- AT1G60420 (DC1 domain-containing protein)
